Organism: Homo sapiens
Source: Enrichr library PFOCR Pathways 2023
Set type: genes read from a pathway figure of a published paper
Resource: https://pfocr.wikipathways.org/

Genes (52):
- ATM (ATM serine/threonine kinase)
- BCL10 (BCL10 immune signaling adaptor)
- BCR (BCR activator of RhoGEF and GTPase)
- BLNK (B cell linker)
- CCL13 (C-C motif chemokine ligand 13)
- CCL2 (C-C motif chemokine ligand 2)
- CCL4 (C-C motif chemokine ligand 4)
- CD14 (CD14 molecule)
- CD40 (CD40 molecule)
- CD40LG (CD40 ligand)
- CHUK (component of inhibitor of nuclear factor kappa B kinase complex)
- CXCL12 (C-X-C motif chemokine ligand 12)
- CYLD (CYLD lysine 63 deubiquitinase)
- EDA (ectodysplasin A)
- EDAR (ectodysplasin A receptor)
- ICAM1 (intercellular adhesion molecule 1)
- IKBKG (inhibitor of nuclear factor kappa B kinase regulatory subunit gamma)
- IL1B (interleukin 1 beta)
- IRAK1 (interleukin 1 receptor associated kinase 1)
- IRF3 (interferon regulatory factor 3)
- LAT (linker for activation of T cells)
- LBP (lipopolysaccharide binding protein)
- LCK (LCK proto-oncogene, Src family tyrosine kinase)
- LTA (lymphotoxin alpha)
- LTB (lymphotoxin beta)
- LTBR (lymphotoxin beta receptor)
- LYN (LYN proto-oncogene, Src family tyrosine kinase)
- MALT1 (MALT1 paracaspase)
- MYD88 (MYD88 innate immune signal transduction adaptor)
- NFKB1 (nuclear factor kappa B subunit 1)
- NFKB2 (nuclear factor kappa B subunit 2)
- NFKBIA (NFKB inhibitor alpha)
- NGF (nerve growth factor)
- NLK (nemo like kinase)
- PLAU (plasminogen activator, urokinase)
- PTGS2 (prostaglandin-endoperoxide synthase 2)
- RELA (RELA proto-oncogene, NF-kB subunit)
- RELB (RELB proto-oncogene, NF-kB subunit)
- TIRAP (TIR domain containing adaptor protein)
- TLR3 (toll like receptor 3)
- TLR4 (toll like receptor 4)
- TLR7 (toll like receptor 7)
- TLR8 (toll like receptor 8)
- TLR9 (toll like receptor 9)
- TNF (tumor necrosis factor)
- TRAF2 (TNF receptor associated factor 2)
- TRAF3 (TNF receptor associated factor 3)
- TRAF5 (TNF receptor associated factor 5)
- TRAF6 (TNF receptor associated factor 6)
- VCAM1 (vascular cell adhesion molecule 1)
- XIAP (X-linked inhibitor of apoptosis)
- ZAP70 (zeta chain of T cell receptor associated protein kinase 70)

Set: PMC7521960 F2
Study: PMC7521960
